Organism: Homo sapiens
Source: miEAA, NPInter mature

microRNAs (10):
hsa-miR-4287, hsa-miR-204-5p, hsa-miR-3155a, hsa-miR-761, hsa-miR-4291, hsa-miR-214-3p, hsa-miR-646, hsa-miR-577, hsa-miR-484, hsa-miR-211-5p

microRNA set: PRDM10
